Melancholia
Homo sapiens, Enrichr library Jensen DISEASES

Set type: genes associated with a disease
Resource: http://diseases.jensenlab.org/

Genes (11):
CRH, ERLEC1, GATA3, HTR2A, IER3IP1, LHPP, MAOA, PLP1, PPP3CC, PRKACB, TRH
